Gene set: MP:0000465 gastrointestinal hemorrhage
Species: Mus musculus
Database: Enrichr library MGI Mammalian Phenotype 2017
Set type: genes associated with a phenotype

Genes (28):
Acvrl1 Apc Aqp3 Ctnnb1 Cxcr4 Epcam Fermt3 Fes Fga Foxp3 Grhl3 GULOP Il18 Il6st Itga2b Itgav Itgb3 Kitl Mgat2 Muc2 Nfatc1 Pglyrp1 Pglyrp2 Pglyrp3 THUMPD3-AS1
Vipr1 Zfp36l2 Zfp385a
